Gene list: 5'-deoxyribose-5-phosphate lyase activity
Species: Homo sapiens
Database: Harmonizome dataset GO Molecular Function Annotations 2025
Description: Catalysis of the beta-elimination of the 5' deoxyribose-5-phosphate at an abasic site in DNA where a DNA-(apurinic or apyrimidinic site) lyase has already cleaved the C-O-P bond 3' to the apurinic or apyrimidinic site. (Gene Ontology, GO_0051575)
Link: http://amigo.geneontology.org/amigo/term/GO:0051575
Set type: molecular function
Association: gene-molecular function associations from curated gene annotations
Measurement: association by literature curation

Genes (8):
HMGA1, HMGA2, XRCC6, POLGARF, POLG2, POLL, XRCC5, POLK
